Anti-Ro52/TRIM21 antibody positivity
Homo sapiens, Human Phenotype Ontology gene annotations

The presence of autoantibodies (immunoglobulins) in the blood circulation that react against Ro52/TRIM21.

Identifier: HP:0034093
Synonyms: Anti-Ro52 antibody positivity
Parent terms: is a Autoimmune antibody positivity

Genes with this phenotype in their diseases (30):
- BANK1 (B cell scaffold protein with ankyrin repeats 1): Systemic lupus erythematosus (ORPHA:536, occasional)
- BLK (BLK proto-oncogene, Src family tyrosine kinase): Systemic lupus erythematosus (ORPHA:536, occasional)
- C4A (complement C4A (Chido/Rodgers blood group)): Systemic lupus erythematosus (ORPHA:536, occasional)
- C4B (complement C4B (Chido/Rodgers blood group)): Systemic lupus erythematosus (ORPHA:536, occasional)
- CR2 (complement C3d receptor 2): Systemic lupus erythematosus (ORPHA:536, occasional)
- CTLA4 (cytotoxic T-lymphocyte associated protein 4): Systemic lupus erythematosus (ORPHA:536, occasional)
- DNASE1 (deoxyribonuclease 1): Systemic lupus erythematosus (ORPHA:536, occasional)
- ETS1 (ETS proto-oncogene 1, transcription factor): Systemic lupus erythematosus (ORPHA:536, occasional)
- FCGR2B (Fc gamma receptor IIb): Systemic lupus erythematosus (ORPHA:536, occasional)
- FCGR3B (Fc gamma receptor IIIb): Systemic lupus erythematosus (ORPHA:536, occasional)
- HLA-DRB1 (major histocompatibility complex, class II, DR beta 1): Systemic lupus erythematosus (ORPHA:536, occasional)
- IGHG1 (immunoglobulin heavy constant gamma 1 (G1m marker)): Systemic lupus erythematosus (ORPHA:536, occasional)
- IL10 (interleukin 10): Systemic lupus erythematosus (ORPHA:536, occasional)
- IRAK1 (interleukin 1 receptor associated kinase 1): Systemic lupus erythematosus (ORPHA:536, occasional)
- IRF5 (interferon regulatory factor 5): Systemic lupus erythematosus (ORPHA:536, occasional)
- ITGAM (integrin subunit alpha M): Systemic lupus erythematosus (ORPHA:536, occasional)
- JAZF1 (JAZF zinc finger 1): Systemic lupus erythematosus (ORPHA:536, occasional)
- KIAA0319L (KIAA0319 like): Systemic lupus erythematosus (ORPHA:536, occasional)
- MECP2 (methyl-CpG binding protein 2): Systemic lupus erythematosus (ORPHA:536, occasional)
- PDCD1 (programmed cell death 1): Systemic lupus erythematosus (ORPHA:536, occasional)
- PTPN22 (protein tyrosine phosphatase non-receptor type 22): Systemic lupus erythematosus (ORPHA:536, occasional)
- PXK (PX domain containing serine/threonine kinase like): Systemic lupus erythematosus (ORPHA:536, occasional)
- SPP1 (secreted phosphoprotein 1): Systemic lupus erythematosus (ORPHA:536, occasional)
- STAT4 (signal transducer and activator of transcription 4): Systemic lupus erythematosus (ORPHA:536, occasional)
- TLR7 (toll like receptor 7): Systemic lupus erythematosus (ORPHA:536, occasional)
- TNFAIP3 (TNF alpha induced protein 3): Systemic lupus erythematosus (ORPHA:536, occasional)
- TNFSF4 (TNF superfamily member 4): Systemic lupus erythematosus (ORPHA:536, occasional)
- TNIP1 (TNFAIP3 interacting protein 1): Systemic lupus erythematosus (ORPHA:536, occasional)
- TREX1 (three prime repair exonuclease 1): Systemic lupus erythematosus (ORPHA:536, occasional)
- UBE2L3 (ubiquitin conjugating enzyme E2 L3): Systemic lupus erythematosus (ORPHA:536, occasional)
